GO term: regulation of translation at postsynapse, modulating synaptic transmission
Species: Bos taurus
Database: Gene Ontology annotations
Description: Any process that modulates synaptic transmission by regulating translation occurring at the postsynapse.
Identifier: GO:0099578
Parent terms: is a postsynaptic modulation of chemical synaptic transmission; is a regulation of translation at synapse, modulating synaptic transmission; is a regulation of translation at postsynapse
Aspect: biological process
Evidence codes: IEA electronic annotation

Genes annotated directly (1):
- CYFIP1 (cytoplasmic FMR1 interacting protein 1): involved in, IEA
